Organism: Xenopus laevis
Source: Alliance of Genome Resources disease annotations
Evidence codes: IEA electronic annotation

Associated genes (7):
- aqp4.L (aquaporin 4 L homeolog): marker via orthology, IEA based on AQP4 (Hsa) | implicated via orthology, IEA based on AQP4 (Hsa)
- hspa1a.S (heat shock protein family A (Hsp70) member 1A S homeolog): implicated via orthology, IEA based on HSPA1A (Hsa)
- mthfr.S (methylenetetrahydrofolate reductase (NAD(P)H) S homeolog): implicated via orthology, IEA based on MTHFR (Hsa)
- hspa1a.L (heat shock protein family A (Hsp70) member 1A L homeolog): implicated via orthology, IEA based on HSPA1A (Hsa)
- aqp4.S (aquaporin 4 S homeolog): marker via orthology, IEA based on AQP4 (Hsa) | implicated via orthology, IEA based on AQP4 (Hsa)
- mthfr.L (methylenetetrahydrofolate reductase (NAD(P)H) L homeolog): implicated via orthology, IEA based on MTHFR (Hsa)
- ptpn22.L (protein tyrosine phosphatase non-receptor type 22 L homeolog): implicated via orthology, IEA based on PTPN22 (Hsa)

Disease: Meniere's disease
A vestibular disease characterized by vertigo, low-pitched tinnitus and hearing loss.
Identifier: DOID:9849
Synonyms: auditory vertigo; auditory vertigos; Aural Vertigo; Meniere's Syndrome; Meniere disease; Menieres Disease
Parent terms: is a endolymphatic hydrops
